# GOBP_CORTISOL_METABOLIC_PROCESS

Organism: Homo sapiens
Source: MSigDB 2026.2.Hs, GO biological process

cortisol metabolic process

Members (14):
- BMP2 (bone morphogenetic protein 2)
- BMP5 (bone morphogenetic protein 5)
- CACNA1H (calcium voltage-gated channel subunit alpha1 H)
- CYP11A1 (cytochrome P450 family 11 subfamily A member 1)
- CYP11B1 (cytochrome P450 family 11 subfamily B member 1)
- CYP11B2 (cytochrome P450 family 11 subfamily B member 2)
- CYP17A1 (cytochrome P450 family 17 subfamily A member 1)
- CYP21A2 (cytochrome P450 family 21 subfamily A member 2)
- DGKQ (diacylglycerol kinase theta)
- DKK3 (dickkopf Wnt signaling pathway inhibitor 3)
- H6PD (hexose-6-phosphate dehydrogenase/glucose 1-dehydrogenase)
- HSD11B2 (hydroxysteroid 11-beta dehydrogenase 2)
- REST (RE1 silencing transcription factor)
- WNT4 (Wnt family member 4)

Exact source: GO:0034650
